Disease: cocaine dependence
Species: Mus musculus
Database: Rat Genome Database disease ontology annotations
Description: A drug dependence that is a psychological dependency on the regular use of cocaine.
Identifier: DOID:9975
Synonyms: cocaine addiction; cocaine dependences
Parent terms: is a Cocaine-Related Disorders; is a drug dependence
Evidence codes: IEP expression pattern; IMP mutant phenotype; ISO sequence orthology

Genes annotated directly (67):
- Oprk1 (opioid receptor, kappa 1): ISO PMID:34843875
- Tenm3 (teneurin transmembrane protein 3): susceptibility, ISO PMID:18438686
- Arc (activity regulated cytoskeletal-associated protein): IEP PMID:27567310
- Sirt1 (sirtuin 1): ISO PMID:27664298
- Srcin1 (SRC kinase signaling inhibitor 1): ameliorates, IMP PMID:27506785; ISO PMID:27506785
- Cnr2 (cannabinoid receptor 2): treatment, ISO PMID:22325096
- Chrna3 (cholinergic receptor, nicotinic, alpha polypeptide 3): susceptibility, ISO PMID:24057674
- Lrrc7 (leucine rich repeat containing 7): susceptibility, ISO PMID:18438686
- Manea (mannosidase, endo-alpha): susceptibility, ISO PMID:19255376
- Grin2b (glutamate receptor, ionotropic, NMDA2B (epsilon 2)): ISO PMID:34965406
- Comt (catechol-O-methyltransferase): susceptibility, ISO PMID:18704099
- Htr2c (5-hydroxytryptamine (serotonin) receptor 2C): treatment, ISO PMID:23336050
- Acvr2a (activin receptor IIA): ameliorates, ISO PMID:26030849
- Napepld (N-acyl phosphatidylethanolamine phospholipase D): ISO PMID:34965406
- Gabrd (gamma-aminobutyric acid (GABA) A receptor, subunit delta): ISO PMID:34965406
- Klhl5 (kelch-like 5): susceptibility, ISO PMID:18438686
- Slc1a2 (solute carrier family 1 (glial high affinity glutamate transporter), member 2): ISO PMID:23985782 | treatment, ISO PMID:31100299
- Gria1 (glutamate receptor, ionotropic, AMPA1 (alpha 1)): IEP PMID:18554320; IEP PMID:29089442; ISO PMID:16207873; 5 more | exacerbates, ISO PMID:21613507 | treatment, ISO PMID:16794574; ISO PMID:25539504; ISO PMID:28495973
- Drd2 (dopamine receptor D2): ISO PMID:29454035 | sexual dimorphism, ISO PMID:30367264 | treatment, ISO PMID:23635803
- Oprd1 (opioid receptor, delta 1): ISO PMID:17622222; ISO PMID:22795689; ISO PMID:24533225 | susceptibility, ISO PMID:27449273 | treatment, ISO PMID:33953123
- Gabrg2 (gamma-aminobutyric acid type A receptor, subunit gamma 2): ISO PMID:22253714
- Per2 (period circadian clock 2): susceptibility, ISO PMID:22832851
- Faah (fatty acid amide hydrolase): sexual dimorphism, ISO PMID:34965406
- Fos (Fos proto-oncogene, AP-1 transcription factor subunit): ISO PMID:18488248; ISO PMID:29139213 | severity, ISO PMID:24633559 | treatment, ISO PMID:18310906; ISO PMID:26674058
- Gad1 (glutamate decarboxylase 1): ISO PMID:22253714
- Oprm1 (opioid receptor, mu 1): ISO PMID:29992335
- Egr1 (early growth response 1): treatment, ISO PMID:26674058
- Ngf (nerve growth factor): ISO PMID:17715210
- Gstp1 (glutathione S-transferase, pi 1): susceptibility, ISO PMID:16272961
- Prmt6 (protein arginine N-methyltransferase 6): ISO PMID:27506785
- Trpv1 (transient receptor potential cation channel, subfamily V, member 1): treatment, ISO PMID:22325096
- Smad3 (SMAD family member 3): ameliorates, ISO PMID:26030849; ISO PMID:27422367
- Gad2 (glutamic acid decarboxylase 2): ISO PMID:22253714
- Grm5 (glutamate receptor, metabotropic 5): ISO PMID:24795154 | ameliorates, ISO PMID:19100966; ISO PMID:21319882
- Rabep2 (rabaptin, RAB GTPase binding effector protein 2): ISO PMID:9789813
- Fosb (Fos B proto-oncogene, AP-1 transcription factor subunit): IEP PMID:27380261; ISO PMID:20633205; ISO PMID:23665060; 1 more | ameliorates, ISO PMID:22403532 | treatment, ISO PMID:27664298
- Tacr3 (tachykinin receptor 3): susceptibility, ISO PMID:18422838
- Dagla (diacylglycerol lipase, alpha): ISO PMID:34965406
- Mgll (monoglyceride lipase): ISO PMID:34965406
- Ppbp (pro-platelet basic protein): ISO PMID:21806491
- Sirt2 (sirtuin 2): treatment, ISO PMID:27664298
- Nsf (N-ethylmaleimide sensitive fusion protein): onset, ISO PMID:27498889
- Cnr1 (cannabinoid receptor 1): ISO PMID:34965406 | treatment, ISO PMID:22325096
- Homer2 (homer scaffolding protein 2): ISO PMID:24118426
- Mapk3 (mitogen-activated protein kinase 3): ISO PMID:23665060
- Chrnb3 (cholinergic receptor, nicotinic, beta polypeptide 3): susceptibility, ISO PMID:24057674
- Gria2 (glutamate receptor, ionotropic, AMPA2 (alpha 2)): treatment, ISO PMID:20555310
- Gabbr1 (gamma-aminobutyric acid type B receptor subunit 1): ISO PMID:22253714 | susceptibility, ISO PMID:26727527
- Prl (prolactin): ISO PMID:2243892 | severity, ISO PMID:15064918; ISO PMID:16915581
- Camk4 (calcium/calmodulin-dependent protein kinase IV): ISO PMID:19001277
- Ankk1 (ankyrin repeat and kinase domain containing 1): treatment, ISO PMID:23635803
- Homer1 (homer scaffolding protein 1): ISO PMID:16314758; ISO PMID:24118426
- Tph2 (tryptophan hydroxylase 2): treatment, ISO PMID:22925276
- Oprl1 (opioid receptor-like 1): ameliorates, ISO PMID:27562376
- Bdnf (brain derived neurotrophic factor): ISO PMID:14973246; ISO PMID:18990365
- Creb1 (cAMP responsive element binding protein 1): ISO PMID:25522720 | sexual dimorphism, ISO PMID:23665060 | treatment, ISO PMID:27664298
- Npy2r (neuropeptide Y receptor Y2): ISO PMID:18828811
- Ccser1 (coiled-coil serine rich 1): susceptibility, ISO PMID:18438686
- Avp (arginine vasopressin): ISO PMID:19596360
- Ntrk2 (neurotrophic tyrosine kinase, receptor, type 2): ISO PMID:18990365 | treatment, ISO PMID:27488635; ISO PMID:31417375
- Gabra2 (gamma-aminobutyric acid type A receptor subunit alpha 2): ISO PMID:34965406 | sexual dimorphism, ISO PMID:34965406
- Nr3c1 (nuclear receptor subfamily 3, group C, member 1): ISO PMID:12892653
- Pdyn (prodynorphin): IEP PMID:22390687; IEP PMID:23164614 | susceptibility, ISO PMID:16184603; ISO PMID:18923396
- Smarca4 (SWI/SNF related, matrix associated, actin dependent regulator of chromatin, subfamily a, member 4): ameliorates, ISO PMID:27422367
- Mapk1 (mitogen-activated protein kinase 1): ISO PMID:23665060
- Htr3a (5-hydroxytryptamine (serotonin) receptor 3A): ISO PMID:24590108; ISO PMID:26227246
- Htr2a (5-hydroxytryptamine (serotonin) receptor 2A): ISO PMID:15849375; ISO PMID:23241418 | treatment, ISO PMID:23336050

Shown not to apply (2):
- Camk4 : no association, ISO PMID:19001277
- Creb1 : no association, ISO PMID:19001277
